Organism: Mus musculus
Source: Enrichr library Allen Brain Atlas
Set type: genes expressed above or below the brain average in a brain structure
Resource: http://www.brain-map.org/

Up-regulated or higher (301):
Mras, Grpr, Dnase2b, Mettl3, Nos3, Myo10, Rufy4, Nqo1, Ppp1r3f, Disc1, Spats2l, Plaur, Pars2, Tspan17, Tmem132d, Bcas2, Spmap2, Usp10, Efhd2, Sgsm3, Gcc1, Adamts9, Tmem14a, Klk5, Med1,
Tmprss7, Sumo1, Wdr12, Wwc2, Hoxb2, Gtf2h4, Mylk3, Tent2, Alg6, Aph1b, Anapc13, Blnk, Cep55, Slc9a9, C11ORF57, Cdc26, Pcdh7, Fat1, Susd3, Paics, Cavin1, Yy1, Gfra3, Nme3, Ssu72,
Abl1, Tmem120b, Slc30a4, Macrod2, Cldn9, Fadd, Dact2, Slc9a5, Slc4a11, Efnb1, Rnf214, Cd300ld, Dhtkd1, C19ORF44, Evx2, Tmem215, Nfatc4, Lrwd1, Arhgap32, Sh2d4b, Pcsk9, Gca, Acbd6, Dok2, Atf7,
Ammecr1l, Ccnt1, Tnnt3, Ssr4, Dsc3, Leng9, Aggf1, Dbt, Mixl1, Otud6a, Arhgef7, Acvr1c, Tnrc18, Lsm6, Efna1, Pak1, Hpgds, Hoxa3, Nectin3, Fbxo27, Arl5c, Lrrc41, Htra3, Fancg, Tnfrsf11a,
Kcnh5, Slc10a2, Mmgt1, Oxsm, Chrnd, Slamf6, Pkdrej, Fat3, Jdp2, Itpa, TAS2R41, P2ry6, Iqcj, Polr2k, Ppm1k, C17ORF96, Atrip, Ykt6, Bpifb3, Zfp637, Egln1, Taar6, Hecw2, Myo9b, Gmip,
Soat2, Gtsf1, Adra1d, Fam110d, Commd4, Emp2, Coch, Pudp, Akirin1, Zmynd10, Hddc3, Slc25a10, Cntn3, Fbxl18, Ccdc86, Rnf146, Ptn, Zbtb45, Rorb, Dnajc21, Ttc7, Yju2, Wnt9a, Sdk1, Exoc8,
Dnase1l1, Dpp3, Cdh12, Herc3, Dgkk, Lrrc57, Noxa1, Dhrs3, KIAA1751, Drp2, LOC100129924, Insm2, Fbxo46, C17ORF49, Papss2, Myof, Snrnp35, Hoxc6, Rph3al, Synpo2l, Mfsd11, Bag4, Xab2, Fbxo41, Katnal1,
Prex1, Dennd5b, Meaf6, Bmp1, Helz, Cirbp, Prrg3, Tmem214, Pakap, Agmat, KIAA1715, C17ORF59, Ccdc117, Atp1a1, Pcdhgb6, Gipc1, Ly6e, Eya4, Aco1, Tbrg1, Rhbdd1, Klhl20, Baz2a, Nectin4, Tmem39b,
Gprasp3, Unc13a, Vgll4, Bloc1s1, Arl11, Thbs4, Zcchc3, Jsrp1, Gpr158, Hs6st3, Cry2, Ptrh2, Abcd2, Cant1, Adgra2, Paox, Cables1, Zmynd15, Pak5, E2f3, Rtl1, ZNF317, Ly6d, Cux2, Cd72,
Cldn14, C12ORF71, UGT2B7, Tlnrd1, Pcdhb4, Cand2, Fam3b, Calhm6, Larp1, Hrh2, Myo18a, Uts2r, Wnt10a, Zbed3, Dpp8, Esrp1, Slpi, Pir, Rars2, Cav2, Thnsl2, Kcnb1, Mertk, Pou5f1, Rbm15b,
G2e3, Hao2, Tmem86a, Dcbld2, F11r, Stard8, Ager, Sart3, Thada, Zfp507, Alkbh8, Eed, Fgl1, Trak2, Hes5, A2ml1, Top2b, Gcc2, Bsnd, Wdr33, Gtf2f2, Utp25, Csf3r, Trmt61a, Cd3e,
Myo1b, Cchcr1, Nexn, Myh7, Crybb1, Osbpl11, Pde8b, Col19a1, Rab5c, Spag5, Vps8, Raph1, Myrip, Vps26c, Ncf4, Rhobtb2, C19ORF60, Tmc1, Pld4, Afap1l1, E2f7, Stub1, Rhbdf1, Setd2, Zfp830,
Gsc2

Down-regulated or lower (300):
Abcb10 Abhd4 Adam28 Adcy7 Adcyap1r1 Agrp Ahcyl2 Ak8 Akna Aldh1l1 Amigo2 Anapc4 Ankmy2 Ankrd22 Arhgap36 Arhgap6 Armc7 Arrdc1 Atic Atp5pf Avil Axin1 Baiap3 Banf1 Bcat1
Bcs1l Bsg C10ORF76 C11ORF94 C16ORF13 C16ORF54 C1ORF52 C1ql2 C3ORF38 Cbx5 Ccdc127 Ccdc47 Cd247 Cd81 Cdc42bpg Cdh24 Cdk18 Cela1 Chaf1a Chd7 Chrm5 Chst2 Cldn12 Clhc1 Cmtm5
Cmtm8 Cnih3 Col9a1 Colec11 Coq7 Creb3l2 Cyp2e1 Dcaf10 Dcn Dcp1b Dgat1 Dhrs7c Dkk1 Dlk1 Dnajc19 Dpagt1 Dpysl3 Dpysl5 Dscam Dtd1 Ears2 Efemp2 Elmo1 Elof1 Eml6
Endod1 Ephb1 Ercc3 Erich1 Evi2a Exoc3l Exoc6 Exosc3 Fabp12 Fam181b Fam76b Fbp1 Fbxl4 Fcgr2b Fchsd2 Fgfr1 Fhl1 Foxi1 Fpgs Frrs1 Fstl1 Fzd8 Galnt17 Gch1 Rgs16
Gemin4 Get1 Gfra1 Gin1 Glra2 Gltp Gnai3 Gpc5 Gpr139 Gpr65 Gpt2 Gramd1a Grb10 Grk2 Gstp1 Gtpbp10 Gzmk Hdc Hhat Higd1a Hmga1 Hook3 Hopx Hormad1 Htr2c
Htt Hydin Il15ra Il17rb Il4 Inpp4b Ints4 Irf7 Irgm1 Itga3 Itih3 Jam2 Jarid2 Jun Jup Kcnh2 Kcnh8 Kcnj16 Kctd9 Kif18b Kyat1 Ldlr Lhfpl3 Lingo4 Lonp2
Lrig1 Lrp1b Lrrc20 Lrrc3c Mapkap1 Marchf10 Mep1b Mettl21a Mfsd6l Mmp15 Mobp Mog Mrpl20 Msl1 Mag Mycbpap Myh14 Myl12b N4bp2 Nacc1 Nbas Ncoa4 Ndrg1 Ndrg2 Nek5
Neu4 Nfe2l3 Nherf2 Nodal Notch3 Nrsn2 Nts Odf2l Or1m1 Or6s1 P2ry1 P2ry10 Pabpc4 Pacs2 Padi2 Palb2 Pbld1 Pde9a Pdlim2 Pgm1 Pi4k2b Pigt Pik3r3 Pknox1 Plekha1
Plod1 Pofut2 Polr2m Ppp2r2b Ppp4c Prdm9 Prkn Prmt2 Prr18 Pwwp3a Pmp22 Qdpr Qrsl1 Rab39a Rab9b Rai14 Rasgrp3 Rbm27 Rc3h1 Rcbtb2 Rlbp1 Rnf152 Rprd1a Rps11 Rps17
Rps24 S100a16 Sack1e Samd14 Samhd1 Sbno2 Sc5d Scand1 Sema4d Sema6d SERPINB1 Serpinf1 Wbp4 Sgce Shisal1 Slain2 Slc18a1 Slc34a1 Slc36a4 Slc38a4 Slc45a3 Slc4a9 Slc5a3 Slc6a19 Slc7a5
Sntb1 Sox13 Sparc St18 Stx16 Stx18 Suv39h2 Sytl3 Taf9b Tanc1 Tbc1d16 Tbkbp1 Tex11 Thsd7b Tigd2 Tle2 Tmbim1 Tmem106c Tmem14c Tmem163 Tmem184b Tmem186 Tmprss6 Tmub1 Tmx1
Tppp3 Tpra1 Trim9 Trmt2a Trnt1 Tspan2 Tulp4 Tymp Tyr Ube2j1 Ube2q2 Ube3a Ufsp1 Usp9x Vat1l Vps26b Vrk2 Vwce Wdr31 Wscd1 Zan Zcchc12 Zfand2a Zfp423 Zic5

Gene set: Primary somatosensory area, unassigned, layer 4
